# ZNF492 (zinc finger protein 492)

Organism: Homo sapiens
Source: ChEA3 tissue library, prostate
Content: genes co-expressed with the factor in samples of this tissue

Co-expressed genes (300):
ZNF681 ZNF98 SSX3 TPTE ZNF729 SSX2B RP11-1E11.1 FAM111B ANKRD26P1 SSX2 SSX6P GRM8 GUCY1A2 VN1R110P GABRB2 WDR17 NUCKS1 GXYLT1P3 ZNF716 AC005307.3 RP11-561N12.2 ZNF676 SMC1B RP13-492C18.2 ZNF723
RP11-746P2.3 CYCSP41 ZNF100 ZGRF1 SSX9P GABRA1 RGS2 AC010091.1 RP4-725G10.4 ZNF724 CEP97 RP13-16H11.9 GUCY2D SLITRK6 SGCZ ZNF849P KCNMB4 CTAG1B IQSEC2 ALDH3A2 JAKMIP2 VIL1 EPHA3 TMT1A AF277315.13
FAM20B CTAG1A CR769776.3 BMP6P1 VN1R87P ZNF595 KNOP1P5 PCDHB8 RP3-422G23.4 CTAG2 DOK6 DBX2 CCND1 DPPA5 ZNF789 APLN RALGPS2 POU4F2 CLRN3 WDR72 KRR1 DDX43P3 IGLVV-58 HNF4G ZNF99
RP11-344E13.1 A1CF RP11-1217F2.22 PEG10 MDGA2 IGLVI-56 RP11-402P6.15 DDX59 PTMAP5 SLC25A15P4 RIBC2 KIF15 SPATA31C2 CTD-3187F8.6 MAGEC2 PON1 RP11-345K9.3 SMPDL3A CGB2 PCDHA10 ZNF727 APPL1 GAS2 PLA2G3 MEIOC
SUDS3 RBMY1A1 YBX2 RP11-407N17.3 PRSS41 ZBTB11 ABRACL PTCD1 ZBTB10 ZBTB41 RP11-603B24.1 GPR35 ZNF675 GINS3 PEX1 PCDH20 FANCD2 PEX5L SOCS2P2 NUP107 LL22NC03-30E12.13 MAGEB2 ESCO2 AVPR1A MYO1A
ZNF726 NEMP1 SV2A TPR RP1-142F18.2 ADSS1 KCNH5 PCDHB2 JPH3 BRCA1 ATG10 HBE1 SLC47A1P1 GON4L GXYLT1P6 SRRM3 NEK2 NDST3 ZNF678 RO60 ATAD5 STMN1 RNASEH1P1 RTN4RL1 DPEP3
TRIM35 MZT1 AC255093.1 CRB1 SCN11A KRAS ALG10B CHRNE ZNF93 RP11-313J2.1 GPATCH2 RP11-722G7.1 CEP135 PCDHA13 CSRNP2 RBM22P5 NUP133 RPGRIP1L SLC47A1 ZNF734P MAGEL2 THAP5 AL592183.1 CCDC144CP ZNF107
FSAF1 TMPO ZNF479 RP11-728D14.6 FOXD4L5 PTH2 MAGEA4 RSL24D1P3 SEPTIN14P12 RBM8A ZNF273 RSBN1L RP11-864N7.2 C5 RP3-423B22.5 RASA4CP SLC38A4 MLLT10P2 ZNF43 KIF5A SLITRK1 CROCCP4 SCLT1 BNIP3P30 ZFP37
NXF2 CCSAP NOM1 UGT8 GSTCD IGLVIV-59 DCAF12L2 BRIP1 NUF2 GABRB1 MOBP TDRD9 FAR2 DNAJC22 ELOVL6 PCDHB17P TTF2 KNTC1 PARP1 MCM8 NASP SHISA8 SLC35F1 PNMA8A IRX3
ZNF730 AF146191.6 MLLT10P1 CHRM2 C2CD5 AK7 LRRCC1 NHSL1 NKX2-5 TM4SF5 AC000374.1 AC019109.1 AC016712.1 RP11-763B22.7 VGF GPR37 HMOX2 TMT1B ASPM ZNF570 RASGEF1A LL0YNC03-29C1.1 MINDY4 AHCTF1 IRX5
NUDT21 PCDHB13 BPNT1 NLGN1 BEX5 BEND2 RSRC1 HNF1A DENND6A AGGF1P10 ZNF695 GFY ZNF85 LIG1 ZFP30 ZNF738 ZNF736 MRPS17P1 PCDHA8 HSPB1 ANGEL2 HMGB2 SPATA33 HACE1 NEK11
ANKRD30B AMER3 RAD51AP1 SRGAP2B NDUFA5 GRIN2D NUP43 ASB9 CILP2 ZFP62 RP11-206L10.17 LIN54 POLR1F GLB1L RP11-486A14.1 NRXN1 AC107983.4 CYP51A1 CENPF AC255093.2 E2F3P2 BP-21201H5.1 HTR2A RBM22P3 ARHGDIG
